optic nerve morphogenesis (GO:0021631)
Homo sapiens, miEAA, GO Annotations indirect mature

microRNAs (41):
hsa-miR-4292, hsa-miR-766-5p, hsa-miR-4756-5p, hsa-miR-30c-1-3p, hsa-miR-6721-5p, hsa-miR-1321, hsa-miR-4697-5p, hsa-miR-744-5p, hsa-miR-423-5p, hsa-miR-4441, hsa-miR-6731-5p, hsa-miR-2277-5p, hsa-miR-4763-3p, hsa-miR-4739, hsa-miR-6878-5p, hsa-miR-4488, hsa-miR-570-3p, hsa-miR-30c-2-3p, hsa-miR-1207-5p, hsa-miR-6729-5p, hsa-miR-6805-5p, hsa-miR-6791-5p, hsa-miR-3184-5p, hsa-miR-514b-5p, hsa-miR-6775-5p,
hsa-miR-6743-5p, hsa-miR-6873-5p, hsa-miR-4688, hsa-miR-8085, hsa-miR-4649-5p, hsa-miR-6775-3p, hsa-miR-5090, hsa-miR-7106-5p, hsa-miR-486-3p, hsa-miR-3148, hsa-miR-1237-5p, hsa-miR-4270, hsa-miR-1291, hsa-miR-6754-5p, hsa-miR-6788-5p, hsa-miR-3192-5p
